# Lysosomal HOPS complex

Organism: Homo sapiens
Source: Harmonizome dataset COMPARTMENTS Text-mining Protein Localization Evidence Scores 2025
Set type: cellular component
Association: protein-cellular component associations from automated text-mining of biomedical literature
Measurement: association by text-mining

Genes (157):
VPS39, VPS18, VPS8, VPS11, TGFBRAP1, VPS16, MIOS, VPS41, PLEKHM2, VPS45, VBP1, ARL8A, ARL8B, RAB5A, UBE2Z, SNAP29, WDR91, PLEKHM1, ARL5B, STX17, NSF, VAMP8, VPS33A, CHMP2A, PARP9,
RMC1, CCZ1B, TWSG1, ARPC5, RAB7A, RAB2A, MON1A, NSMCE1, EXOC1, RAB24, DENND3, NAPSA, CASTOR2, PIKFYVE, RPSA, SNX32, RAB23, KPTN, DAB2, ITFG2, RBSN, GTF2E1, SPNS1, BORCS6, RABEP1,
WDR81, ZNF24, OAS1, SZT2, ATG14, EEA1, DCAF7, WDR59, VIPAS39, KIFBP, PYCR2, WDR24, EXOC6, NF2, RAB12, FNIP2, SAMTOR, VPS37A, MCRS1, TRAPPC8, LAMP1, CTSS, IGF2R, RABIF, NPC1,
TRAPPC10, ARF1, TRAPPC9, PSMC5, RAB33B, VPS33B, FNIP1, CASTOR1, SUGP1, LAMTOR3, RAB7B, PGRMC2, RAB1A, RAB11A, LAMTOR4, TMEM41B, SESN3, TBC1D5, VAC14, BNIP1, ATG101, NPRL2, VAMP7, RAB35, NPRL3,
MCOLN1, COPZ1, ARF5, RAB9A, CRB3, MLST8, SNX4, LAMTOR2, TBC1D7, DEPDC5, HNRNPK, GNPTAB, RAB38, RAB8B, SEH1L, TBC1D15, PIK3R4, PRICKLE1, RAB40AL, SYNGAP1, RAB4A, TMEM106B, RABGEF1, PNKD, BIRC7,
TSC2, MADD, SHKBP1, RALB, SH3GL1, GABARAP, SNX5, SNX3, SNX2, VPS25, VPS28, PLP2, RAB3IP, EXOC5, CH25H, RAB14, LAMTOR5, RRAGD, RB1CC1, ATG13, CLCN7, LAMTOR1, EXOC8, SLC38A9, RRAGB,
RAB32, SESN1, SNX27, CHMP6, CLEC4M, PI4KB, ULK1

Link: http://amigo.geneontology.org/amigo/term/GO:1902501
